# utilization of iron source: decreased (4,7-diphenyl-1,10-phenanthroline)

Organism: Saccharomyces cerevisiae S288C
Source: Saccharomyces Genome Database phenotype annotations

Genes whose perturbation gives this phenotype (35):
- AFT1 (DNA-binding transcription factor AFT1): null, homozygous diploid, systematic mutation set, YPD, strong growth defect PMID:16729036
- DOA4 (ubiquitin-specific protease DOA4): null, homozygous diploid, systematic mutation set, YPD, moderate growth defect PMID:16729036
- EOS1 (Eos1p): null, homozygous diploid, systematic mutation set, YPD, strong growth defect PMID:16729036
- ERG24 (delta(14)-sterol reductase): null, homozygous diploid, systematic mutation set, YPD, strong growth defect PMID:16729036
- GCS1 (GTPase-activating protein GCS1): null, homozygous diploid, systematic mutation set, YPD, moderate growth defect PMID:16729036
- IES6 (Ies6p): null, homozygous diploid, systematic mutation set, YPD, moderate growth defect PMID:16729036
- MAC1 (Mac1p): null, homozygous diploid, systematic mutation set, YPD, moderate growth defect PMID:16729036
- NEM1 (Nem1-Spo7 phosphatase catalytic subunit NEM1): null, homozygous diploid, systematic mutation set, YPD, moderate growth defect PMID:16729036
- NGG1 (histone acetyltransferase NGG1): null, homozygous diploid, systematic mutation set, YPD, moderate growth defect PMID:16729036
- PHO86 (Pho86p): null, homozygous diploid, systematic mutation set, YPD, strong growth defect PMID:16729036
- PKR1 (Pkr1p): null, homozygous diploid, systematic mutation set, YPD, moderate growth defect PMID:16729036
- SAC1 (phosphatidylinositol-3-phosphatase SAC1): null, homozygous diploid, systematic mutation set, YPD, moderate growth defect PMID:16729036
- SEC22 (SNAP receptor SEC22): null, homozygous diploid, systematic mutation set, YPD, moderate growth defect PMID:16729036
- SHP1 (protein phosphatase regulator SHP1): null, homozygous diploid, systematic mutation set, YPD, moderate growth defect PMID:16729036
- SWI3 (Swi3p): null, homozygous diploid, systematic mutation set, YPD, moderate growth defect PMID:16729036
- SWI4 (SBF complex DNA-binding subunit SWI4): null, homozygous diploid, systematic mutation set, YPD, moderate growth defect PMID:16729036
- UMP1 (Ump1p): null, homozygous diploid, systematic mutation set, YPD, moderate growth defect PMID:16729036
- VAC14 (Vac14p): null, homozygous diploid, systematic mutation set, YPD, moderate growth defect PMID:16729036
- VMA1 (H(+)-transporting V1 sector ATPase subunit A): null, homozygous diploid, systematic mutation set, YPD, moderate growth defect PMID:16729036
- VMA11 (H(+)-transporting V0 sector ATPase subunit c'): null, homozygous diploid, systematic mutation set, YPD, strong growth defect PMID:16729036
- VMA13 (H(+)-transporting V1 sector ATPase subunit H): null, homozygous diploid, systematic mutation set, YPD, moderate growth defect PMID:16729036
- VMA16 (H(+)-transporting V0 sector ATPase subunit c''): null, homozygous diploid, systematic mutation set, YPD, strong growth defect PMID:16729036
- VMA2 (H(+)-transporting V1 sector ATPase subunit B): null, homozygous diploid, systematic mutation set, YPD, moderate growth defect PMID:16729036
- VMA21 (Vma21p): null, homozygous diploid, systematic mutation set, YPD, moderate growth defect PMID:16729036
- VMA22 (Vma22p): null, homozygous diploid, systematic mutation set, YPD, moderate growth defect PMID:16729036
- VMA3 (H(+)-transporting V0 sector ATPase subunit c): null, homozygous diploid, systematic mutation set, YPD, moderate growth defect PMID:16729036
- VMA6 (H(+)-transporting V0 sector ATPase subunit d): null, homozygous diploid, systematic mutation set, YPD, strong growth defect PMID:16729036
- VMA8 (H(+)-transporting V1 sector ATPase subunit D): null, homozygous diploid, systematic mutation set, YPD, moderate growth defect PMID:16729036
- YCL007C: null, homozygous diploid, systematic mutation set, YPD, moderate growth defect PMID:16729036
- YDR433W: null, homozygous diploid, systematic mutation set, YPD, moderate growth defect PMID:16729036
- YKL118W: null, homozygous diploid, systematic mutation set, YPD, moderate growth defect PMID:16729036
- YML012C-A: null, homozygous diploid, systematic mutation set, YPD, moderate growth defect PMID:16729036
- YOR139C: null, homozygous diploid, systematic mutation set, YPD, moderate growth defect PMID:16729036
- YOR331C: null, homozygous diploid, systematic mutation set, YPD, strong growth defect PMID:16729036
- ZAP1 (Zap1p): null, homozygous diploid, systematic mutation set, YPD, moderate growth defect PMID:16729036

Parent terms: is a utilization of iron source: decreased
